choanal atresia
Rattus norvegicus, Rat Genome Database disease ontology annotations

A congenital abnormality that is characterized by a blocked CHOANAE, the opening between the nose and the NASOPHARYNX. Blockage can be unilateral or bilateral; bony or membranous.

Identifier: DOID:9574
Synonyms: atresia of nares; choanal atresias; imperforate nares
Parent terms: is a nasal cavity disease; is a Respiratory System Abnormalities
Child terms with annotated genes: Burn-McKeown syndrome (1); BRANCHIAL ARCH ABNORMALITIES, CHOANAL ATRESIA, ATHELIA, HEARING LOSS, AND HYPOTHYROIDISM SYNDROME (1); Choanal Atresia and Lymphedema (1); Arhinia, Choanal Atresia, and Microphthalmia (1)
Evidence codes: ISO sequence orthology

Genes annotated directly (6):
- Chd7 (chromodomain helicase DNA binding protein 7): ISO from ClinVar PMID:15300250
- Fgfr2 (fibroblast growth factor receptor 2): ISO from ClinVar PMID:10067911
- Fgfr3 (fibroblast growth factor receptor 3): ISO from ClinVar PMID:10053006
- Foxp1 (forkhead box P1): ISO from ClinVar PMID:25741868
- Slc12a2 (solute carrier family 12 member 2): ISO from ClinVar PMID:25741868
- Strip1 (striatin interacting protein 1): ISO from ClinVar PMID:25741868

Further genes annotated to more specific terms (4):
Txnl4a Smchd1 Kmt2d Ptpn14
